microRNA set: Laryngeal neoplasms
Species: Homo sapiens
Database: miEAA, MNDR precursor

microRNAs (49):
- hsa-mir-641
- hsa-mir-1-1
- hsa-mir-16-2
- hsa-let-7b
- hsa-mir-378a
- hsa-mir-21
- hsa-mir-589
- hsa-mir-106b
- hsa-mir-769
- hsa-let-7c
- hsa-mir-600
- hsa-mir-125b-1
- hsa-mir-635
- hsa-mir-1180
- hsa-mir-662
- hsa-mir-627
- hsa-mir-125b-2
- hsa-mir-384
- hsa-mir-145
- hsa-mir-1287
- hsa-mir-422a
- hsa-mir-205
- hsa-mir-24-2
- hsa-mir-375
- hsa-mir-16-1
- hsa-mir-487a
- hsa-mir-20b
- hsa-mir-657
- hsa-mir-619
- hsa-mir-654
- hsa-mir-203a
- hsa-mir-545
- hsa-mir-582
- hsa-mir-611
- hsa-mir-1236
- hsa-mir-133a-2
- hsa-mir-1-2
- hsa-mir-34a
- hsa-mir-1247
- hsa-mir-206
- hsa-mir-31
- hsa-mir-935
- hsa-mir-511
- hsa-mir-144
- hsa-mir-486-1
- hsa-let-7d
- hsa-mir-155
- hsa-mir-24-1
- hsa-mir-133a-1
